Organism: Homo sapiens
Source: miEAA, miRTarBase mature

microRNAs (1):
hsa-miR-335-5p

microRNA set: INSC
